Phenotype: oxidative phosphorylation: decreased
Species: Candida albicans SC5314
Database: Candida Genome Database phenotype annotations
Description: The oxidation of nutrients to generate ATP, performed by enzymes of the mitochondrial inner membrane.

Genes whose perturbation gives this phenotype (1):
- GOA1 (Goa1p): null, homozygous diploid, classical genetics PMID:21398508
